# protein targeting (GO:0006605)

Organism: Caenorhabditis elegans
Source: WormEnrichr library GO Biological Process 2018
Set type: genes annotated to a Gene Ontology biological process

Genes (37):
- memb-1 (Golgi SNAP receptor complex member 2 homolog memb-1)
- vps-41 (Vacuolar protein sorting-associated protein 41 homolog)
- R13H4.6 (Lon proteolytic domain-containing protein)
- dhhc-1 (Palmitoyltransferase)
- F25G6.8 (Signal recognition particle 14 kDa protein)
- F52B11.2 (putative phosphomannomutase)
- F38A1.8 (SRP54-type proteins GTP-binding domain-containing protein)
- dhhc-7 (Palmitoyltransferase)
- Y57G11C.33 (Ras modification protein ERF4)
- memb-2 (Golgi SNAP receptor complex member 2)
- spcs-1 (Signal peptidase complex subunit 1)
- dhhc-11 (Palmitoyltransferase)
- num-1 (Numb-related protein 1;PID domain-containing protein)
- vti-1 (t-SNARE coiled-coil homology domain-containing protein)
- spcs-3 (Signal peptidase complex subunit 3)
- dhhc-6 (Palmitoyltransferase)
- prx-6 (Peroxisomal ATPase PEX1)
- trak-1 (HAP1 N-terminal domain-containing protein)
- vps-15 (non-specific serine/threonine protein kinase)
- spe-10 (Palmitoyltransferase spe-10)
- spe-21 (Palmitoyltransferase)
- F46F5.5 (Lon proteolytic domain-containing protein)
- dhhc-4 (DHHC-types zinc finger protein;Palmitoyltransferase;Zinc finger DHHC domain-containing protein 4)
- F25G6.9 (Signal recognition particle 14 kDa protein)
- dhhc-8 (Palmitoyltransferase)
- tomm-40 (Mitochondrial import receptor subunit TOM40 homolog)
- dhhc-2 (Palmitoyltransferase)
- dhhc-9 (Palmitoyltransferase)
- vps-13D (Ricin B-type lectin domain-containing protein)
- sec-8 (Exocyst complex component 4)
- atg-4.1 (Cysteine protease atg-4.1)
- apd-3 (AP-3 complex subunit delta;AP-3 complex subunit delta domain-containing protein)
- dhhc-10 (Palmitoyltransferase)
- spcs-2 (Signal peptidase complex subunit 2)
- lonp-2 (Lon protease homolog 2, peroxisomal)
- dhhc-3 (Palmitoyltransferase)
- dhhc-12 (Palmitoyltransferase)
